Organism: Rattus norvegicus
Source: Enrichr library MoTrPAC 2023
Set type: genes responding to endurance training in rat tissues
Resource: https://motrpac-data.org/

Up-regulated or higher (397):
AABR07000411.1 AABR07001392.1 AABR07006310.1 AABR07028446.1 AABR07034739.2 AABR07035955.1 AABR07044001.4 AABR07049918.1 AABR07051533.2 AABR07054490.1 AABR07055864.2 AABR07068161.1 AABR07068316.1 AABR07070456.1 Abca1 Abcg1 AC096301.1 AC103090.1 AC114343.1 AC133316.1 AC141959.1 Actb Adamts19 Adamts3 Adcy5
Adcy7 Ado Aif1 Akna Alcam Anpep Apbb1ip Apoe Arhgap30 Arhgap45 Arhgap9 Arhgef2 Arl11 Arpc1b Asxl3 Atf3 Atg16l2 Atp1a3 Atp5if1 Axl B2m B4galt6 Baiap2 Bcl2a1 Bcl2l11
Bgn Bin2 Blk Bmp10 C1qa C1qb C1qc C1qtnf1 C1r C1s C2 C3 C3ar1 C4a C4b C5ar1 C7 Capg Casp4 Ccdc142 Ccdc162 Ccdc88b Ccr5 Cd19 CD209
Cd300c2l1 Cd300lb Cd300le Cd33 Cd4 Cd44 Cd53 Cd5l Cd68 Cd74 Cd83 Cfp Chodl Chpf Ciita Clec10a Clec4a1 Clec4a3 Clec7a Clic1 Cmpk2 Cmtm7 Col15a1 Col6a1 Colec12
Coro1a Cotl1 Cp Cpxm1 Csf1r Csf2ra Csf2rb Cst3 Cst7 Ctsa Ctsh Ctsl Ctss Cxcl16 Cxcr3 Cyba Cybb Cyfip2 Cyp4b1 Cyth4 Dab2 Dapp1 Ddx3y Desi1 Dpp7
Dusp2 Ect2 Efhd2 Ehd4 Elf1 Emilin1 Emp3 Entpd2 Eqtn Evi2b F10 Tf Fam20c Fam3c Fam50a Fcer1g Fcgr1a Fcgr2al1 Fchsd2 Fcrlb Fermt3 Fgl2 Fgr Fmnl1 Folr2
Frmd4b Frmpd1 Ftl1 Fyb1 Gadd45a Gas2l3 Gas7 Gm2a Gmfg Gnai2 Gnpda1 Gns Gpnmb Gpr84 Grem1 Grin2c Grn Hck Hcls1 Hes5 Hexa Hist1h2af Hmgb1l2 Hmox1 Hsd17b14
Icam1 Ido1 Ifi27l2a Ifi30 Ifitm1 Igfbp4 Igfbp5 Ighg1 IGHM Igsf7l1 Igsf8 Ikbke Il17ra Il18bp Il18r1 Il1rn Il2rb Inpp5d Iqgap3 Irf5 Irf7 Irf8 Itgam Itgax Itgb2
Itk Itm2c Kcnq4 Kera Khdc3 Klhl6 Klrb1a Laptm5 Lcp1 Lcp2 Lgals3 Lgals3bp Lgmn Lhfpl2 Lilrb3 Lilrb4 LOC100360087 Lrrfip1 Lsp1 Lta Ly49si1 Ly6e Ly86 Lyz2 Man2b2
Map4k1 Marchf1 Marcks Mast4 Mcoln2 Mcrip1 Metrnl Mki67 Mmp12 Mmp14 Mmp2 Mmp3 Mmp7 Mnda Mob3a Mrc1 Ms4a6bl1 Msn Msr1 Mtus2 Mx1 Myadm Myo1f Myo1g Myo5a
Myof Naaa Naip6 Napsa Nav1 Ncf1 Nckap1l Ndrg1 Nfam1 Nfil3 Nhsl3 Npc2 Olig1 P2rx4 Pak6 Parp14 Parvg Pcdh9 Pcolce Phyhd1 Phyhip Pik3ap1 Pik3cd Pik3r5 Pilrb2l1
Pla2g2d Pla2g7 Pld3 Pld4 Plek Plekho1 Plekho2 Plp2 Pltp Plxdc2 Plxna1 Plxnb2 Ppt1 Prr13 Psd4 Psmb8 Ptafr Ptk2b Ptpn23 Ptpn6 Ptprc Ptprj Ptpro Rab15 Rab31
Rab7b Rac2 Rarres1 Rasa3 Rhbdf2 Rps15al4 Rps6ka1 RT1-A1 RT1-A2 RT1-Ba RT1-Bb RT1-CE10 RT1-CE16 RT1-CE5 RT1-CE7 RT1-Da S100a4 S100a6 Scarb1 Scd2 Selplg Septin3 Spi1 Serpinb1a Serping1
Setd3 Sfxn1 Sh3bgrl3 Sh3bp1 Shc4 Shisa2 Siglec1 Sirpa Sla Slamf9 Slc11a1 Slc15a3 Vat1 Slc35f2 Slc37a2 Slc38a7 Slc6a1 Slc7a11 Slco1a4 Slfn4 Slfn9 Slpi-ps1 Smad9 Sned1 Spn
Srgap2 Ssc5d St14 Stk10 Syk Tagln2 Tal2 Tap1 Tapbp Tbc1d24 Tgfb1 Tgfbi Themis Tigit Tlr13 Tlr7 Tlr8 Tmed3 Tmem123 Tmem163 Tmem176a Tmem176b Tmem229b Tmem26 Tmsb4x
Tnfaip2 Tnfaip8l2 Tnfrsf1b Tns3 Top2a Trib3 Trpv2 Ttll9 Tub Tubb5 Tyrobp Uap1l1 Ucp2 Ugcg Unc5b Unc93b1 Usp44 Vcam1 Vsig4 Vsir Wdfy4 Zyx

Down-regulated or lower (380):
Crb2, Rab5b, Rnf152, Ucp1, Nudt19, Hagh, Pigq, Idh3b, Mlf2, Etfb, Idh3a, Etfdh, Acadvl, Coa5, Iars2, Arhgap35, Gfm1, Uqcrc2, Mccc2, Aqp4, Afg3l2, Gp9, Atp5po, Coq5, Sod3,
Ankrd40, Magt1, Ldhd, Lman2l, Uqcr11, Ndufs5, Slc27a2, Crls1, Cpt1b, Kcnk4, Mdh2, Tmem70, Lgr6, Gde1, Gatd3a, Ndufb3, Atp5mg, Hspe1, Ndufb8, H3c13, Sdhd, Gnpat, Elovl6, Alb, Dbi,
Hadha, Pet100, LOC103690064, Eci2, Atp5f1b, Snip1, Ndufb9, Chchd10, Skp1, Pcca, AABR07004894.1, Cox5a, Zcwpw1, Zfp385c, Gabarapl2, Mrpl51, Aldh7a1, Egln2, Cycs-ps9, Hibch, mt-Atp6, Gcdh, Ndufa12, Tex261, Coxfa4,
Ndufa7, Samm50, Kyat1, mt-Nd6, Gpd1, Chchd3, Hapln4, Mfn2, Mrps15, Coq3, Ndufb10, mt-Cytb, Mrps21, Kcnh6, Apeg3, Atp1a1, Phb1, Ndufb5, Aldh1l1, Ogdh, Cyc1, Mrpl55, Rab1b-ps1, Slc29a1, Ndufa5,
Wdr62, Cyb5b, Pmpca, Fmc1, Eno1, Uqcrq, Tmem14c, Mrpl38, Syt7, Sdhb, Lrpprc, Gnas, Sdha, Ndufa13, Vwa8, mt-Nd5, Acaa2, Map1lc3a, Ndufb2, Cox8b, Bckdhb, Hspd1, Acadm, Ttc7b, Ahsa1,
Cldn11, Emc6, Txn2, Chchd2l2, Ndufab1, Tbkbp1, Agpat3, Pex6, Fam151a, Ndufa6, Mrpl41, Prdx2, Idh2, Mmut, Fars2, Abcd3, Uqcr10, Mpc1, Oxa1l, Sec61g, Acad10, Ndufa10l1, Stip1, Gpt, AABR07030091.1,
Slc12a2, mt-Nd4, Fdps, Atpaf2, Rcbtb1, Mrgbp, Letmd1, Chchd2l3, Acads, Chordc1, Pank1, AC098459.1, Poldip2, Hadhb, Lamtor2, Ndufs3, Acsm5, Ghitm, Rbp4, Ndufa9, Wbp1, Uqcrb, Pdhb, Dlat, AABR07061950.1,
Sdhc, Cox7c, Iscu, Ndufs6, Hsdl2, Ndufb6, Clpb, Mrpl20, Atp5f1e, AABR07035776.1, Ankfn1, Ndufa1, Acadl, Timm10, Irak1, Commd9, Acat1, Ndufv2, Rsph14, Cox5b, AABR07002071.1, Atp6v0e1, AY172581.2, Mtch1, Atp5pb,
Dnaja1, Slc35a4, Fabp3, Ndufa2, Golga7b, Bckdha, Pomgnt1, Micos13, Cgnl1, Acot11, Hadh, Lypla1, Hsd17b4, Ndufv1, Tufm, Ndufs4, Slc25a20, Ndufb11, Nfs1, Gpat4, Pmpcb, Bola3, Elovl5, Atp5pd, Pfkl,
Ppif, mt-Nd4l, Sccpdh, Hk2, Slc6a2, Gpx4, Msrb2, Zfp84, Uqcrh, Ndufc1, Etfa, Mecr, Decr2, Atp5f1c, Ndufv3, Glul, Decr1, Immt, Mrps7, Ndufaf1, Grpel1, Scp2, Gfm2, Suclg2, mt-Atp8,
C1qbp, Cisd1, Echs1, Cox4i1, Pam16, Aldh4a1, C20h6orf89, Fbxo36, Dlst, Mrpl37, Stmn3, Micos10, Sod2, Atp5f1a, Furin, Arl2bp, Dnajc15, Miga2, Letm1, Coq6, Sod1, Dhcr7, Slmap, Pgam1, Sucla2,
Cops6, Ndufa3, Prdx1, Cox8a, Mrpl42, Enpep, Cox6c, Atp5me, Eif4e2, Hsph1, Aco2, Emc4, Eno1-ps20, Thrsp, Tekt1, Ints4, Psma6, Ech1, Bpnt1, Cox7b, Gpld1, LOC108348096, Slc16a2, Aqp1, Atp5mf,
Prdx3, Cox6a1, Fam162a, Eci1, C7h8orf82, Retsat, Aifm1, Aldh5a1, Tmem50b, Sirt3, Abhd1, Cox6b1, Urod, Dld, Suox, Tkt, Bsg, Spg7, Gid4, Ivd, Coq9, Mrpl40, Romo1, Cox7a2-ps2, Timm17a,
Macroh2a2, Pdha1, Fkbp8, Atp1a2, mt-Co2, Ybx1, Cpt2, Eif5a, Dele1, Fh, Ndufs1, Rbsn, Tlcd3b, Stoml2, Cdip1, Cog2, Atp5f1d, AABR07051534.1, Otop1, Cltb, Etfbkmt, Clstn3, Slc7a15, Ndrg2, Ndufs7,
Vps13d, Ndn, Mrpl12, Uqcrfs1, Guf1, Ndufa11, Fabp4, Auh, mt-Co3, Suclg1, Atp5mk, Ndufs8, Idh3g, Mrpl50, mt-Co1, Ndufs2, Trap1, Fuom, Hibadh, Mtch2, Opa1, Ndufb7, Timm21, Mpc2, Cib2,
Ecsit, Pyurf, Ndufb4, Uqcrc1, Arrdc3

Gene set: T69-Brown-Adipose Male 8W
